# increased circulating progesterone level

Organism: Mus musculus
Source: Mouse Genome Informatics, Mammalian Phenotype annotations of single-gene genotypes

increased blood concentration of the antiestrogenic steroid released by the corpus luteum that stimulates the uterus to prepare for pregnancy

Genes whose perturbation gives this phenotype (12):
- Akr1b7 (aldo-keto reductase family 1, member B7): Akr1b7<tm1.1Fth>/Akr1b7<tm1.1Fth> PMID:17641092
- Akr1c18 (aldo-keto reductase family 1, member C18): Akr1c18<tm1Mni>/Akr1c18<tm1Mni> PMID:17272929
- Cbs (cystathionine beta-synthase): Cbs<tm1Unc>/Cbs<tm1Unc> PMID:16984962
- Clock (clock circadian regulator): Clock<m1Jt>/Clock<m1Jt> PMID:15296754
- Gnrh1 (gonadotropin releasing hormone 1): Gnrh1<tm1.1Hjn>/Gnrh1<tm1.1Hjn> PMID:21368045
- Hpgd (hydroxyprostaglandin dehydrogenase 15 (NAD)): Hpgd<tm1Ljm>/Hpgd<tm1Ljm> PMID:17872381
- Hsd17b3 (hydroxysteroid (17-beta) dehydrogenase 3): Hsd17b3<tm1.2Mpo>/Hsd17b3<tm1.2Mpo> PMID:32190925
- Ldoc1 (regulator of NFKB signaling): Ldoc1<tm1.1Tmki>/Y PMID:25468940
- Mboat4 (membrane bound O-acyltransferase domain containing 4): Mboat4<tm2Vlcg>/Mboat4<tm2Vlcg> PMID:21965605
- Nos3 (nitric oxide synthase 3, endothelial cell): Nos3<tm1Plh>/Nos3<tm1Plh> PMID:10377046
- Ptgs1 (prostaglandin-endoperoxide synthase 1): Ptgs1<tm1Unc>/Ptgs1<tm1Unc> PMID:9751758
- Tnfaip3 (tumor necrosis factor, alpha-induced protein 3): Tnfaip3<m1Apb>/Tnfaip3<m1Apb> PMID:35464428

Identifier: MP:0005186
Parent terms: is a abnormal circulating progesterone level; is a increased circulating hormone level
